Organism: Rattus norvegicus
Source: miEAA, GO Annotations indirect mature

microRNAs (4):
- rno-miR-150-5p
- rno-miR-203a-3p
- rno-miR-29a-3p
- rno-miR-29b-3p

microRNA set: negative regulation of establishment of endothelial barrier (GO:1903141)
